Organism: Homo sapiens
Source: miEAA, miRPathDB GO Biological process mature

microRNAs (9):
hsa-miR-125b-1-3p, hsa-miR-146a-5p, hsa-miR-199a-5p, hsa-miR-206, hsa-miR-214-3p, hsa-miR-22-3p, hsa-miR-29b-1-5p, hsa-miR-381-3p, hsa-miR-4691-5p

microRNA set: regulation of bone mineralization
